Transcription factor: ZXDB (zinc finger X-linked duplicated B)
Species: Homo sapiens
Database: ChEA3, GTEx co-expression library
Content: the 300 genes whose expression follows the factor's most closely across GTEx samples

Co-expressed genes (300):
ZXDA, MMAA, ZC3H13, MBTPS2, GTPBP10, UTP25, RPRD1B, TIGD2, FAM133B, POLR1F, FOXN3, ZSCAN21, RRN3, MASP2, GOSR1, DHODH, KRR1, SEC24B, CRCP, TRIAP1, NHLRC1, PLGLB2, ALKBH8, EI24, PUS3,
TMEM192, THPO, ZNF134, WDR89, CHAMP1, TFB2M, SATL1, FBXO28, ABRAXAS2, UTP15, ZBTB6, ICE1, AIRIM, TGFBRAP1, SLC13A5, ATF5, PTP4A1, GPLD1, KICS2, C4BPB, ITIH3, STEAP3, HSP90B2P, SERPINA10, CA5A,
NFX1, RIOK2, MIR621, ITIH4, LINC01909, MAIP1, ABCB10, POP7, PANK1, INHBE, FAM185A, H6PD, C8G, HPX, SLC35D1, ZNF566, SIKE1, VTN, ALKBH2, SPRYD4, SERPINF2, ZNF696, COA7, ANKRD13C, ORM2,
NUFIP1, F2, PDE12, OSBP, GGCX, LBP, PNPLA3, TTC39C, CPN2, API5, SDS, APCS, UTP23, MMUT, LINC01554, XYLB, PCGF6, DHX29, LEAP2, METTL15, HSD11B1, LINC00242, C5orf22, NMD3, CPB2,
CEBPG, EVA1A, RIPPLY1, APOOL, STRADA, USF3, UBE4A, SEPHS2, C8B, SAA4, ITIH1, INHBC, SHMT2, ZNF805, AP4E1, ACADSB, ZBTB11, ASGR1, CYP8B1, RPUSD2, PEX13, RBFA, HABP2, ZNF584, SMAD1,
UBXN11, TADA1, UBQLN1, EFR3A, TFR2, GCKR, PRKAB2, F9, A1BG, ZZZ3, CAPNS1, RAB3GAP1, LINC02037, C8A, METTL2A, C5, COPE, NOP14, BSG, STEAP3-AS1, ALG11, AMBP, LRCH4, LYSMD3, DNAJC25,
TRIM32, APOH, TAOK2, SLC38A4, DNAAF11, DHX33, SMN1, ITIH4-AS1, APOA2, ASGR2, UBE3C, CLPX, PDF, ZSCAN22, SLC25A15, FGGY, NOM1, IBTK, MAT1A, PLGLA, DNAJC24, MID2, CTH, CPS1, RALGAPA1P1,
ZNF317, GRWD1, PURA, SLC17A2, SMG9, ASL, DECR2, RBAK, PTPN14, NPC1L1, ZNF670-ZNF695, ZNG1E, MTHFD2L, FGB, SPTY2D1, TGDS, SERPINC1, C20orf96, NARS2, TRMT10C, FGA, RNF185, FGG, MYNN, MTHFD1,
RRS1, EXOSC6, MRPS2, MTX3, ZCCHC4, ORM1, TRMT61B, EGLN2, SMG1, ARSK, FGL1, TIMM23B, CPN1, MTDH, LRRC3, SIGMAR1, PDXK, SRFBP1, GLTPD2, GC, AMER1, PLGLB1, ABCB4, DBT, ZNF749,
TRPM7, AGXT, RRP15, TTC33, C9, ANG, GOLT1A, DDX19A, RNASEH1, ZNF623, AHSG, SERPINA6, PROC, PPARA, FASTKD2, SDK2, CRKL, FBF1, G6PC1, SLC25A47, PNPO, CP, AIMP1, MIA2, STYX,
CCDC159, TIMM8A, CYP2E1, PTGDS, PLG, GPATCH1, CDC37L1, ALDH8A1, CRP, LARP4, CFHR2, SLC22A1, ARHGEF10L, UBIAD1, DBR1, TMEM220-AS1, F12, AZGP1P1, BAAT, TMEM234, ZNF619, CFAP119, DNAL4, ABCC2, RANBP6,
ANGPTL3, NAF1, ZNF16, NAA30, HPD, APOA5, PET117, MAK16, PSMD5, CYP39A1, SERPINA11, NNMT, GABARAP, UQCC4, ZNF383, ITIH2, SLC30A1, DPP7, SEPSECS, STRN4, DCPS, HPN, IMMP2L, WDR43, EIF1AX
